IRAG2 (Homo sapiens): relations recorded in MSigDB transcription factor motif sets

IRAG2 has its expression controlled by ETS2; ETV4; FOXA1; GATA6; IRF1; IRF8; SPI1; ZNF384.